Organism: Homo sapiens
Source: miEAA, miRTarBase mature

microRNAs (5):
- hsa-miR-30d-5p
- hsa-miR-30a-5p
- hsa-miR-30c-5p
- hsa-miR-30e-5p
- hsa-miR-30b-5p

microRNA set: FANCL
